Organism: Homo sapiens
Source: Harmonizome dataset MotifMap Predicted Transcription Factor Targets
Set type: transcription factor
Association: target gene-transcription factor associations predicted using known transcription factor binding site motifs
Measurement: association by computational motif search

Genes (1576):
LDB3, MIR100HG, DCLRE1C, SLC44A5, KLHL40, SNORD114-1, PSME2, ITPK1, BRME1, TNFRSF12A, PIP4K2B, VCAM1, DUSP14, BTBD19, TMEFF2, INTU, SERPINE2, MIR4785, PLEKHH3, MIR4456, CNTN4-AS2, FAM186A, AGAP11, SNORD114-27, SLC39A13,
MIR142, CACNA1E, ANGPT2, CLVS1, KLK7, NUP93, TMEM229B, CYSLTR1, DMBX1, OSBPL1A, PBDC1, DFFA, SHROOM2, MOSMO, NDUFS2, KCNS1, KNOP1, HMGCR, ABCD3, LINC01550, PRPF40A, TMEM45A, FGF11, SNX29, TET2,
CDK5R2, DUSP9, ARHGAP10, IDS, SH3TC2, SERPINB5, ARFGAP2, GTPBP3, ASRGL1, LOC285847, RHOBTB3, MIR4653, SFXN3, PLCE1, TUBB4B, KRTAP4-12, HNRNPL, FDX2, JHY, ANAPC16, TUBA1C, HMBS, MAP1A, DDX17, SAMD13,
ARHGAP18, RNF144B, FGF5, FBP2, SACK1G, MIR4678, LOC100287632, LINC00347, C15orf62, SRPX2, GORAB, THY1, SHPRH, RPS6KA5, DEGS1, MICAL1, MIR3646, FAAP20, TRIM26, MIR181A1HG, FARSB, FRYL, MIR514A1, LOC728730, RBPJ,
KSR1, MT-TA, SHISA2, NR4A3, OR13C9, CLEC11A, NTRK1, KBTBD8, ARPP21, SOX6, GPR34, SOX9, ATP1B1, TAMALIN, WDR37, CAV2, CNTN6, PARPBP, ATPAF2, HAVCR1, SH3BP1, ATXN7L2, CCDC13, MET, LOC101054525,
EFR3A, DNM1, LHFPL2, LRRC37A5P, ATP6V0A4, NBEAL2, MCF2L2, ANLN, PTTG1, OTUD7B, OR51A7, CCDC93, PRDM1, GAPDH, TNK2, MAP4, LYSMD3, COBL, UNC5B-AS1, NAMA, TBK1, CD101, CDK14, HYAL4, MYL4,
ADAMTSL1, ADORA3, PNRC2, FANK1-AS1, CNTRL, SNORA41, OR56B1, SNAP25, DLX3, NDRG2, PERP, ASTL, LIPA, NFE2L1, CDH23, LAMA3, FAM110C, MIR4776-2, CEBPG, SLC7A2, UBE2H, ZCCHC14, ADORA1, H2BC4, LEF1,
MIR1279, ARRDC4, NLK, DAB2IP, CLCN3, ZIC4, DMAC2L, NLE1, PPP1R15A, SLC16A5, TOMM5, AOX2P, SNORD119, SGMS1, C11orf68, EIF6, IFNAR2, ZFP36L2, ARID4A, RBFOX3, COA1, ZBTB32, OR4A16, ERLIN1, DYNC1H1,
SYVN1, SNCG, MIR3926-1, TNIK, DST, SEMG2, ALDH1L1, ARID5B, MIR212, TLX2, C10orf55, LINC00856, FLT1, MIR2116, SGSM2, DDB1, MAP2, ANKK1, DNAH8, BBOF1, PML, NPPB, ZBTB10, HEG1, CLCN2,
BET1, LINC02873, ATOSA, NCDN, PCDHGC5, PPT2-EGFL8, PROSER2, ZBTB11, RPTN, RARB, LRP1, LYPLAL1, F3, MIR3182, SPART, PSMA3, RHBDD3, TRNT1, RASSF4, ANXA1, OTOGL, SCAF11, C1S, PSMD12, LOC100129520,
SLC51A, CACNB4, LOC728743, MPC1L, SLIT3, ZDHHC19, ABCB9, CCDC178, PRC1, WT1, MID1, MAPRE2, TGIF2, ZMYND11, GRIK1, MARK2, RHOJ, CNTN5, TCF4, MIR4801, TES, FAM180A, HLA-DPA1, SLC50A1, CYTOR,
POR, PDE4A, SLCO2A1, TPSB2, MIR5700, PAK6, CASP8, GAP43, PABPC1L2A, BLOC1S1, RASSF3, SFTPC, LSMEM1, PHETA1, BEND6, C11orf86, CASZ1, KRTAP27-1, DISP1, THSD7B, B3GAT3, MBNL2, MEST, FSIP2, RP2,
IRF2BPL, MEPE, NHSL3, TSPYL2, PKP3, MYT1L, UCN2, RNF19B, PRR7, FGFR2, CST6, SENP7, SPRED3, IGFBP2, TXNDC16, MIR4435-1, MIR125B2, NHEJ1, GTF2H2B, ADH7, FOXO3, SPINK9, PHLDB2, ZBTB7B, HYCC1,
DDN, PCDH17, SQSTM1, PRKCI, SPRING1, PSTPIP1, ZMYM5, SPAG5, ARHGEF4, ENC1, KPNA5, CLLU1, MIR586, PSMD14, MIR383, IKBKG, UBR4, TARBP1, RTL9, LRBA, ELMO2, MIAT, GPR150, CLTC, LINC02898,
DCSTAMP, MAP2K3, SLC4A5, RAD54L2, LOC285627, GALR3, SNX33, MIR30B, WRAP53, GDNF-AS1, FRMD6, LINC00297, MORC1, ATF3, SIN3A, AREG, PTP4A1, EML6, HK1, ZNF385D, ADAM10, LOC339807, UTP23, VWA1, RTN4,
GPR149, CSPP1, PRLR, VIM, HEATR1, EMP3, KCNQ1DN, TAMM41, THADA, GSAP, AOAH-IT1, CLASP1, NUP188, TENM2, COPZ2, PATL1, SLC24A5, LDB1, ITPR1, TMT1B, FAM171A1, TRPM3, BMX, ORAI1, PPP1R3A,
CACNA1D, SETD2, GJB3, MIR4295, HLA-DPB1, UGT3A1, PTMS, PPP1R14B, DVL1, PEA15, DELEC1, ENTREP1, TLL1, EGFR, REG3G, FCHSD1, DRD3, TRIM55, IGSF9B, MOXD2P, TENT5A, MIR1976, SLC6A17, E2F1, RARG,
MAPRE3, TNFAIP3, JAK2, SCAPER, IGFBP6, LINC00578, OR10J5, KPRP, DUSP5, ERO1B, SEC31B, CTXN2, CEP70, INCENP, NUDT10, GAPVD1, FHL1, TRERF1, PLBD2, RIOK3, GABRA2, IL18R1, MST1R, ADCY1, PIM1,
ODAPH, MMP2, PPHLN1, PKN1, SCARNA16, STOX2, ABHD4, LINC00299, BAZ1B, SLC30A3, RAB11FIP3, MIR1298, GPRC5D, LRRC8E, TRAPPC6A, COQ8A, PRKG2, INSIG2, FYCO1, ZZEF1, RBM5, DDX31, ST18, CASD1, RGL1,
CCDC150, SCOC, ZNF280C, LOC285626, MSLN, RNH1, TMEM273, DYRK1A, TAC3, SERPINB3, RAB23, MTHFR, GABPB1, CDKAL1, NAV1, MMP20, PROCR, TMEM260, PMS1, HCFC1R1, DPH1, FABP4, TUBA1A, LOC339593, SNORA36C,
STAT4, DTD2, CLEC19A, TFEB, TNRC6B, CDH17, TRAPPC13, NICN1, GPR176, KRT23, MIR5004, SNORD91A, GCNT3, SLC30A2, CNTN1, TUT7, EIF2D, MIR4776-1, CCL15, POLR3C, C1GALT1, MIG7, ARHGAP32, MMP16, MAP2K1,
ARSG, BCR, XPC, TYW3, SCEL, CSDE1, GIMAP5, SET, JUP, ZNF358, KIAA1217, EIF4G1, PSMD1, RAI14, TMC1, TMEM94, NPS, DKFZp451B082, ZFP37, IFI16, TOGARAM2, APBB3, KIF1A, UQCRC1, GAST,
SEMG1, GSE1, DUSP29, STPG2-AS1, CA10, IL6R, RASAL3, TRAC, PCARE, WHRN, AHDC1, GTF3A, FBXO44, SACM1L, KCNA10, ENTPD4, KRTAP2-4, PKD1L3, ANKFY1, EIF2B4, MIR376A1, MIR5197, MIRLET7G, TRPC6, GLG1,
KIF5C, DUSP22, SPMAP1, ABCF3, LINC00692, LMF1, UBE2K, PLRG1, RBM48, PHF20, NETO1, SBF2, ADRA1B, FAP, SNORD123, EDIL3, PLEKHG4, PRRC2B, NAV2, ACY1, HLA-DPB2, PLCB2, ANKRD16, TLX1NB, IL20RB,
AP1M1, MAOB, KCNK9, HERC4, WNT6, HOXD11, LOC100505918, GSTA4, CLCN4, TAS2R39, DTNA, WASHC2C, ZSCAN30, CASTOR1, SLC25A2, AHCYL1, EFNA1, NEK10, NDRG4, EHD3, ATP1A2, SOD2, PEX5, FLJ42351, EGFLAM,
UBE2O, XIAP, SLC2A6, ECI2, SASH1, C1orf56, SNORA48, APBB2, TAL2, MESP2, ZNF462, CEP112, TRDN, MIR5188, CD109, ITGB1BP2, SMIM21, GPR3, RETNLB, HRCT1, MGA, EPN3, FRY, SPATA24, ECH1,
CUTA, MAML2, PTH1R, AP1G2, DSCR10, RUNX1, NIN, LPCAT2, HNF1B, NFKB2, NTM, HEPACAM2, SNORD37, OR10AG1, AMPD3, PHLDA1, P3H4, PALM2AKAP2, ACTRT1, OR52B2, MIRLET7BHG, FN1, ENO3, SNX5, SAMSN1-AS1,
HEPH, TIPE1, UVRAG, MRLN, FER, CHD9, SEC61A1, PITPNC1, TYW1B, HTR1B, LINC01630, GDF5, REST, ACVR2A, TAAR9, PLA2G15, CYP19A1, SLC4A4, GPR84, AP2A2, RGS3, DVL2, PFKFB2, KIF13A, GABRB3,
TXN2, AKTIP, LRPPRC, MT1A, CEMIP2, VCL, PTPRE, HCRT, RCAN3AS, WSCD1, PALS1, PTPN12, ZDHHC5, MLXIPL, SIAH2, PFN1, MAP7D1, UFL1, TASP1, ILF2, OR5AN1, SETD1A, GGT1, SRRM1, BICDL1,
SLC28A3, RNF111, GJD4, MIR4278, PADI3, PLAAT3, TRIM44, SAMD7, MARF1, PREB, MCCC2, ECT2, ZFAS1, MT2A, MYRF, SERTAD4, ALDOA, PLEKHN1, TOMM40L, ZNF365, GSG1, HS3ST3B1, DEFB112, GABARAPL1, ANGPT1,
RNF182, TTC9B, KIDINS220, CTNNA1, SCFD1, MIR3653, APCDD1L, PPP2R5D, PHF8, NOL4, FAM181A-AS1, EPHA2, GNA14, SERINC3, PTPN9, CCDC50, STAC2, ASPM, MIR199A1, DNTTIP1, MIR4664, MAPK3, MIR107, SMR3A, DNAJC10,
VPS36, VAMP5, WSCD2, TMED8, ARHGAP36, LIPE, ABCA9, ADGRG6, PTPRQ, NCRUPAR, ZNF518B, IFNG, SH3RF1, UPF3A, LMO3, PLEKHG3, LINC00470, PTPRM, MAFK, SFR1, CA9, VANGL2, G0S2, NGB, INE1,
CABP5, GDPD5, MIR9-2HG, FRMD6-AS2, CREB5, CDCP2, COBLL1, C21orf91-OT1, ANGPTL1, IRF2, PRKG1-AS1, IL10RB, EFCAB6, TF, MIR5584, SBF2-AS1, PCDHB3, DNPH1, VASP, LPP, TTC39C, MIR557, NR1D2, HSPB8, TUBB6,
DLC1, GSTK1, ADRA1A, DAPK2, DCAF6, PHF23, GPAT3, ANXA5, UHRF2, ST7L, ZNF410, PHF12, TMEM8B, PTPA, NXPE3, MIR3146, CASP12, CSNK1A1, EXOG, GADD45A, SMIM5, OPRD1, KIF19, ZFP64, LRRC17,
PDGFRB, PROM2, LIPG, MIR4669, TEX19, SLC66A1, SNORD56, HEBP1, ITPKC, RCC1, LOC100130301, TLN2, R3HDM2, CDKL1, UCP2, DROSHA, MYO5A, SSTR3, SNORD36B, OSR2, PDLIM3, UGDH, PDE4D, LRTM2, RNF220,
ERG, SPRR2C, PITRM1, OR5W2, ALG9, CCNA1, GLMN, FBXO9, ADGRG1, ZNF274, METRNL, USP37, LOC100507462, SNORD74, DONSON, SYT10, GPATCH2, R3HCC1, KCNH7, CCKBR, SNORA11, TREML4, PSMD11, RUFY3, SPHK1,
COQ10A, SEPHS1, ETFB, FTL, PARD3, KIAA1671, QPCT, ZCWPW1, NCKIPSD, MIR154, OLFM4, BBOX1, PHEX-AS1, OR2T4, TMEM135, KCNH8, NDUFA6, SPRED1, TRPS1, KDM6B, LINC00426, TPD52L1, C8orf34, MYOG, PLA2G4B,
ANTXR1, SLC38A3, IRF1, MIR764, FOXJ2, SDCBP, LY75, STXBP6, TIRAP, C2CD2L, ZNF169, BAG2, LIMA1, WRN, TAPBP, RIMKLA, GAK, EXT2, ZNF428, DENND1B, MYBL1, LOC100240735, ARL6IP5, PLCB4, OTUB2,
CCDC198, CD276, NPHP4, CHODL, KLHDC7A, AXDND1, HARS2, SPNS2, PHLDA2, SNORD112, KRTAP4-2, FGFR1, LIMK1, NEFH, SNORD70, MYL12A, BACH1, MAGI1, MDGA1, PPFIBP2, UBAP2L, ZMIZ1-AS1, ZC3H12A, TM2D1, PAPLN,
MIR30C2, S100A4, LOC100996325, MLLT3, CEP41, LIME1, OR2AP1, ITGB7, STAM2, ZFX-AS1, CALD1, PALLD, MRC2, SLC20A1, SPARC, LRRC43, VPS35L, UBXN11, GATAD2A, NYAP1, MIR3162, TMEM35B, TUBB3, SPINT1, PSEN2,
TRIOBP, PRICKLE2-AS3, NEBL, MUC22, C1QTNF1, MIR130A, CD69, RORB, ABCC3, TSC22D1, SMIM29, AFP, ARID1A, ROR2, LMNA, USP13, RCBTB2, TRIM54, LINC00563, NT5C1B-RDH14, SLC9B2, INTS3, CCDC120, SCN2A, CDKN2B-AS1,
TINAGL1, WDFY3, CCDC196, REP15, ABHD2, PSD, ASCL2, GJA1, CACNA2D3, DPEP2, VXN, HCAR2, TMEM200A, RPS4X, SPATA31D1, YPEL5, SCARNA1, LENEP, LAMB2, TDG, YWHAH, MGST1, FKBP15, IGSF21, HPCAL4,
CD300LB, SOCS7, TRIM2, DPP4, PSORS1C1, LOC401320, L3MBTL1, GNAI2, GADD45B, POLR3E, RGS20, CA7, TMOD3, TRA, WHR1, ATG9A, PMCH, RNU6-71P, VIL1, TRAM2, CASP7, MAD2L1BP, ELK4, DTWD1, TGM2,
SYTL1, TUBGCP3, AGPAT1, MYL3, FMO5, ATN1, RIMS1, IQCJ-SCHIP1, SPRR3, GYPA, ITGA2, GCNT1, KRTAP4-8, CREB3L2, LHFPL6, DPF2, TRAF2, EGLN2, SLC12A1, LOC283692, CTXN3, DIMT1, MIR4744, ACSM4, ABLIM2,
CLDN4, LINC02694, STON2, ZNF207, UNC79, RABGAP1L, IRF2BP2, MIR4301, ARID3B, ITGA6, LGALS3, MIR204, ATL1, PRKAR2A, TGIF2-RAB5IF, METTL15, PSMD2, MDH1, FGF14-IT1, MYB, LINS1, PLIN1, ZNF771, SLC26A11, SERPINA10,
LCE1D, CABYR, BUD31, MRTFA, LOC283710, NAALADL2, ANKRD52, GLIPR1L2, MRPL48, TMEM43, HDAC8, NQO2, MLEC, UNC45A, ZNF510, ZNF875, ADGRF4, MAPKBP1, MIR365A, ZFP42, IGLON5, RGS2, TSHR, IST1, IL1RN,
DPP6, PPP1R13L, MIR5693, RSPH4A, FKBP1A, GNG2, AGR2, GNAS, KCNAB1, KRT86, TOB1, LOC285768, DIS3L2, NTRK3, OR2T6, KCNMA1, LINC00327, OR5B17, DMWD, MIR3661, LRRC8B, DLX2, DOCK5, HSF2, CCDC34,
ARHGEF28, ZSCAN26, GATA3, KRT222, AQP5, B3GLCT, PCDHA4, CORIN, UBE3A, EDN3, TNR, KMT5A, LINC00457, DEFB115, SPTBN1, WNK3, KCNJ16, MIR5702, RAPGEF2, GSN, LOC100505658, HS3ST2, KRTAP29-1, ITGBL1, CA5B,
EHBP1L1, TACC2, RHEX, SLC6A8, EPHB2, EPOR, CACNA2D3-AS1, SLC43A2, CNTNAP4, CYFIP1, EPB41L1, SPEN, TRIM47, UMODL1, CDKN1A, ZC2HC1C, DNAH11, BRMS1, SKIC3, CPLX2, PLEKHB1, EPB41, UMPS, SLCO3A1, DMRT2,
GNGT1, FLT4, CDH6, IRAG1, MYH14, XRN2, NPAS2, FLNC, A2ML1, KLC4, RAPGEF3, PDE1B, GABPB2, OR13G1, ADAMTS9, METTL17, LOC100506474, PHLDB3, CACNB1, FLJ42627, SERPINB7, ESR2, SYF2, FKBPL, CELF2,
RPS6KC1, ADGRL2, MIR1224, GPC1, PFKP, SRSF11, OR4C15, KRR1, AMBN, LAMC1, SLC25A43, SACK1B, TMCC2, PLP2, EPDR1, PSMD4, CPOX, PDZD4, MIR218-1, SEPSECS, SYNE2, FERMT3, SNORD45B, NREP-AS1, GPBAR1,
ERCC3, PLEKHG1, IKZF2, KIF13B, HILPDA, TMEM232, PGAM1, TNS1, MOV10L1, LGI3, GABRB2, CAV1, PRPF8, AXIN2, C2CD2, RPS6KA1, RPL6, FAM25A, MED12L, RBM23, VMAC, MYOZ2, TCF12, TASOR2, RBMS1,
FABP5, CCDC40, OR5B3, MRPL43, PSMD7, TUBA4B, IL17RA, ZNF391, CNPY3, DDR1, MIR548Q, TRAPPC8, SUGT1P4-STRA6LP-CCDC180, MSX2, SULT1B1, CD36, ADAMTS9-AS2, MAX, SEMA3B, HACD2, N4BP3, RAPGEF4, CFAP70, WDR81, LLGL2,
TMEM205, SUPT20H, CDON, RNLS, AHI1-DT, SMR3B, HABP2, ANK3, TSKU, IGF2-AS, CLPTM1L, IGFN1, TULP3, DPY19L2P1, POPDC2, SPATS2, GPR135, COL4A6, GALNT16, PRAG1, TGFB1I1, EDA, LOXL1, NELL2, USF1,
ANKRD54, MECOM, SH3BP2, MYO15B, C1orf21, NRP1, OR3A1, GRIA1, EFCAB5, LOC200726, NT5DC1, TEX36, SOCS1, CLRN2, MIR4271, TRMT9B, BPGM, USP16, PANX3, TBC1D16, VWA5A, DLG2, HOMER2, ERCC6L2-AS1, SST,
TNFRSF18, CASP2, UBA6, ABCD1, CA3, MGC34796, RASGEF1B, TSPAN10, CHRNA9, ARGLU1, ORC4, HEATR3, GNL2, LGALS7B, PTGER3, OR5T3, CWF19L1, MIR3663, PLXNB1, SLC3A2, SFN, GALNT10, DYNC1I2, CCR10, POLE,
IFIT3, DMD, SLN, KRT19, HSP90AB1, CMAS, KREMEN1, LMBR1L, PKIA, SPTBN4, ETHE1, PCSK7, NUDT13, CD27, CT62, IFRD1, GMIP, ZNF630, SPATA17, FKBP9, PRKACB, SORCS1, SYT8, IL10, OSBPL9,
TAB2, NBEAL1, ELK3, TAF10, ASAP1-IT1, LINC00609, PLPP1, CIMAP2, SLC26A3, CSNK1E, GRAMD1C, ACSL5, KRTAP4-11, OR52M1, FAM221B, MIDN, ZNF343, HIC1, TMEM87B, KATNA1, COL7A1, SGK2, NADK, MAFG-AS1, LY86,
LIN52, TRMT6, OSGIN1, DSTN, LCE3B, CTTNBP2NL, TCP11X2, IFI30, BLTP2, IL23A, NPC1, UOX, NHERF2, BMERB1, RHOBTB2, PAFAH1B2, IL6, TFEC, FOXN1, HSCB, GLIS3, ARHGEF40, RYR2, NAP1L6P, STAB2,
CHL1, ACYP1, ATXN1, COL8A1, RASL11A, STAU2-AS1, FGD4, HYDIN, CALB2, MIR105-2, INSM1, MCTP1, LRRK1, RCC1L, FOXRED1, TRIM58, MIR4492, TMEM151A, STRA6, FOXP1, YTHDF3, DET1, SGPP2, RNF175, PKN3,
IL7R, NUDT12, PCDH9, INIP, DDRGK1, MAP3K1, MAEL, SMAD3, GNG12, HOPX, CHMP4B, SNX13, AP2M1, LASP1, CCR9, ENO1-AS1, LOC100505782, C1orf116, CHI3L1, ABCC5-AS1, RACK1, DNHD1, SPPL2A, VMA22, SAG,
RPH3A, PRMT2IP, SLC4A2, ABCC5, RNASET2, SNORD43, MDFI, DRC5, RIPOR1, LDLR, WDFY3-AS2, MIR4707, DCC, LPAR4, FAM194C, CCN4, ARAP3, LOC149950, PBOV1, POLA2, MIR1295B, HS3ST1, LIMS1, CAPN2, ZBTB43,
MIR2117, FTCDNL1, IDH3A, FLAD1, GZMK, FRAS1, MIR4797, SBDS, PRXL2A, MIR196B, RBM34, ODC1, FNIP1, NAT16, USP35, HGS, KRT18, USP8, FBXO42, PHLDB1, OR56A5, MIR4637, APOBR, KRT17, KRT16,
PADI4

Set: AP-1
